RO0317625-000
Homo sapiens, Probes & Drugs

Targets (7):
- CDK16 (cyclin dependent kinase 16): inhibitor; biochemical pActivity 5.64
- GSK3A (glycogen synthase kinase 3 alpha): inhibitor; biochemical pActivity 6.24
- GSK3B (glycogen synthase kinase 3 beta): inhibitor; biochemical pActivity 6.35
- NQO2 (N-ribosyldihydronicotinamide:quinone dehydrogenase 2): inhibitor; biochemical pActivity 6.03
- PDXK (pyridoxal kinase): inhibitor; biochemical pActivity 5.87
- PRKCB (protein kinase C beta): biochemical pActivity 5.66
- PRKCG (protein kinase C gamma): biochemical pActivity 5.66
